Organism: Homo sapiens
Source: Probes & Drugs

Targets (6):
- F10 (coagulation factor X): biochemical pActivity 5.17
- F2 (coagulation factor II, thrombin): biochemical pActivity 4.48
- PLAT (plasminogen activator, tissue type): biochemical pActivity 4.34
- PLAU (plasminogen activator, urokinase): biochemical pActivity 5.55
- PLG (plasminogen): biochemical pActivity 4.68
- PRSS1 (serine protease 1): biochemical pActivity 5.0

Compound: CRA_1802
